D1 dopamine receptor binding
Xenopus laevis, Gene Ontology annotations

Binding to a D1 dopamine receptor.

Identifier: GO:0031748
Synonyms: D1A dopamine receptor binding
Parent terms: is a dopamine receptor binding
Aspect: molecular function
Evidence codes: IEA electronic annotation

Genes annotated directly (2):
- vps35.L (VPS35 retromer complex component L homeolog): enables, IEA
- vps35.S (VPS35 retromer complex component S homeolog): enables, IEA
